Organism: Homo sapiens
Source: KEA3, STRING library
Content: functional partners from STRING

Associated proteins (1106):
A1BG-AS1 ABCC1 ABCC10 ABCC11 ABCC12 ABCC2 ABCC3 ABCC4 ABCC5 ABCC6 ABCC8 ABCC9 ABCD3 ABCF2 ABT1 ADAM9 ADGRA1 ADGRA2 ADGRA3 ADIPOQ ADSL AIRE AKT1 AKT2 AKT3
ANK1 ANK2 ANK3 ANKFY1 ANKRD40 ANKRD44 AP1B1 AP2B1 AP3D1 AP4B1 APC APPBP2 APTX ARAF ARHGEF16 ARHGEF17 ARID1A ARL4C ARNT ARNT2 ASCC3 ASPN ATAD2 ATAD2B ATAD5
ATF6 ATRX AURKA AURKB AURKC AUTS2 BAZ1A BAZ1B BAZ2A BAZ2B BBS4 BCL3 BGN BHLHE40 BICC1 BIRC6 BMAL1 BMAL2 BMS1 BOLA2 BOLA2B BPTF BRAF BRD2 BRD3
BRD4 BRD8 BRDT BRMS1 BRMS1L BRWD1 BRWD3 BSPRY BTNL3 BTNL8 BTNL9 BYSL C1QBP C6orf58 CALCRL CAMK1 CAMK1D CAMK1G CBX1 CCN4 CCT5 CDC14A CDC14B CDC27 CDC34
CDC37 CDC37L1 CDC40 CDC50A CDC50B CDC50CP CDC73 CDH1 CDH3 CDK1 CDK11A CDK15 CDK16 CDK17 CDK18 CDK2 CDK3 CDK4 CDK6 CDKN3 CEBPA CECR2 CETN1 CETN2 CETN3
CFAP97 CFTR CHAD CHADL CHCT1 CHD1 CHD1L CHD3 CHD4 CHD5 CHD6 CHD7 CHD8 CHD9 CLOCK CMYA5 CNBD2 COLQ COPS2 COX11 CPEB1 CPN2 CRB1 CRB2 CREBBP
CRLF3 CRY1 CSNK1A1L CSNK1D CSNK1E CSNK1G1 CSNK1G2 CSNK1G3 CSNK2A1 CSNK2A2 CSNK2B CSTF2 CSTF2T CTNNA1 CTNNA2 CTNNB1 CTR9 CUL4A CUL4B CWC15 DACT1 DBF4 DBF4B DBR1 DCAF13
DCLK1 DCN DDX1 DDX10 DDX17 DDX18 DDX20 DDX21 DDX23 DDX24 DDX27 DDX28 DDX31 DDX39A DDX39B DDX3X DDX4 DDX42 DDX43 DDX46 DDX47 DDX49 DDX5 DDX50 DDX51
DDX53 DDX54 DDX55 DDX56 DDX59 DDX6 DEK DHCR7 DHDDS DHX15 DHX16 DHX29 DHX30 DHX32 DHX33 DHX34 DHX35 DHX36 DHX37 DHX38 DHX40 DHX57 DHX8 DHX9 DKC1
DNAAF4 DNAJA4 DNAJC1 DNAJC2 DNM1 DQX1 DRC5 DUSP13B DUSP23 DVL1 DVL2 DVL3 EBF1 EBF2 EBF3 EBF4 EBNA1BP2 ECD ECM2 EEPD1 EFTUD2 EGLN2 EIF1B EIF2A EIF2AK3
EIF2S2 EIF3A EIF3B EIF3H EIF4A1 EIF4A2 EIF4A3 EIF4B EIF4H EIF5 ELOF1 EMC1 EP300 EP400 EP400P1 EPHA1 EPHA2 EPHA7 EPRS1 EPYC ERBIN ERCC6 ERCC6L ERCC6L2 ERMAP
ESF1 EZH2 FAF2 FAM171A1 FAU FBL FBLL1 FBRSL1 FBXL19 FBXO10 FCF1 FGF13 FGF14 FGF16 FGF20 FGF9 FIP1L1 FKBP10 FKBP11 FKBP14 FKBP15 FKBP1A FKBP1B FKBP1C FKBP2
FKBP3 FKBP4 FKBP5 FKBP6 FKBP7 FKBP8 FKBP9 FKBPL FMOD FOXJ3 FSD1 FSD1L FSD2 FTSJ3 FUBP1 FUBP3 FUNDC1 FXYD1 FZD1 FZD2 FZD3 FZD7 FZD9 GAK GET3
GLG1 GMCL1 GMPS GNA11 GNA12 GNA13 GNA14 GNA15 GNAI1 GNAI2 GNAI3 GNAL GNAO1 GNAQ GNAS GNAT1 GNAT2 GNAT3 GNAZ GP1BA GP1BB GP5 GP9 GPATCH4 GPR149
GPR3 GPR37 GRIA1 GRIN2A GRIN2B GRIN2C GRIN2D GRIN3A GRIN3B GSK3B GSPT1 GSPT2 GTF2E2 H2BC15 H2BC3 HADHA HASPIN HCFC1 HCFC2 HDAC1 HDAC10 HDAC11 HDAC2 HDAC3 HDAC4
HDAC5 HDAC6 HDAC7 HDAC8 HDAC9 HDLBP HEATR1 HELLS HFM1 HLTF HMGB2 HOXA1 HOXB7 HRAS HSD17B8 HSF1 HSF2 HSF4 HSFX1 HSFX2 HSP90AA1 HSP90AB1 HSP90B1 HSPA1A HSPA1B
HSPA1L HTATSF1 IER5L IFIT1 IFIT1B IFIT2 IFIT3 IFIT5 IFT20 IFT88 IGFALS IGSF10 IKZF1 ILDR1 ILF3 IMP3 IMP4 INO80 IP6K1 IP6K2 IP6K3 IPMK IRAK4 ISG15 ISLR
ISLR2 KANK2 KAT2A KAT2B KCTD19 KDM2B KDM5C KDM6A KDM6B KERA KHSRP KIF5C KLC1 KLC2 KLC3 KLC4 KMT2A KMT2B KMT2E KMT5A KPNA3 KPNA4 KPNA5 KPNA6 KRR1
KSR1 KSR2 LBR LEF1 LEO1 LGR4 LGR5 LGR6 LIN7A LIN7B LINGO1 LINGO2 LINGO3 LINGO4 LONRF2 LONRF3 LOXHD1 LPIN1 LPIN2 LPIN3 LRCH1 LRFN1 LRFN2 LRFN3 LRFN4
LRFN5 LRG1 LRIG3 LRIT1 LRIT2 LRIT3 LRMDA LRR1 LRRC1 LRRC10 LRRC10B LRRC15 LRRC17 LRRC18 LRRC19 LRRC2 LRRC24 LRRC26 LRRC28 LRRC30 LRRC32 LRRC37A LRRC37A2 LRRC37A3 LRRC38
LRRC39 LRRC4 LRRC4B LRRC4C LRRC52 LRRC53 LRRC55 LRRC57 LRRC58 LRRC59 LRRC63 LRRC66 LRRC69 LRRC7 LRRC70 LRRC8A LRRC8B LRRC8C LRRC8D LRRC8E LRRD1 LRRIQ4 LRRK1 LRRK2 LRRN1
LRRN2 LRRN3 LRRN4 LRRTM1 LRRTM2 LRRTM3 LRRTM4 LRSAM1 LRTM1 LRTM2 LRWD1 LUM MAD2L1 MAF1 MAP1LC3A MAP2K5 MAP3K19 MAP3K8 MAPK1 MAPK11 MAPK12 MAPK13 MAPK14 MAPK15 MAPK3
MAPK4 MAPK6 MAPK7 MAST1 MDC1 MECR MEF2A MEFV MFAP1 MFAP4 MFHAS1 MIB1 MIB2 MID1 MID2 MLXIP MOS MPHOSPH10 MPHOSPH8 MRPL16 MRPL4 MTFMT MTOR MXRA5 MYH14
MYLK4 MZF1 NAA25 NAB1 NAP1L1 NAP1L2 NAP1L3 NAP1L4 NAP1L5 NAP1L6P NAPG NCCRP1 NCOA1 NCOA5 NELFB NFIL3 NFKBIA NGDN NHLRC1 NHLRC2 NHLRC3 NHLRC4 NIM1K NOC4L NOL10
NOL6 NOM1 NOMO1 NOMO2 NOMO3 NOP53 NOP56 NOP58 NOTCH1 NOTCH2 NOTCH2NLA NOTCH3 NPAS2 NPHP3 NPM1 NPSR1 NR1D1 NRAS NRROS NSD1 NSD2 NSD3 NUAK2 NUP160 NUP35
NUP98 NUTF2 ODAD4 OGN OGT OMD OMG OPTC OTP OXSR1 P4HA3 PACS1 PAK1IP1 PARD6G PARP1 PASK PBRM1 PCF11 PDCD11 PDCD4 PDE10A PDE11A PDE2A PDE4A PDE4B
PDE4C PDE4D PDE5A PDE6A PDE6B PDE6C PDE7A PDE7B PDE9A PDIA6 PDIK1L PER1 PER2 PER3 PHAX PHC2 PHF13 PHF20 PHF20L1 PHF21A PHF21B PHF23 PHF5A PHIP PHLPP2
PI4K2A PI4K2B PI4KB PIDD1 PIK3CB PIK3R4 PIM1 PIM2 PIN1 PINX1 PITPNA PITPNB PITPNC1 PITPNM1 PITPNM2 PITPNM3 PITRM1 PKD1 PKD1L1 PKD1L3 PKD2 PKD2L1 PKD2L2 PKDREJ PLCG1
PLRG1 PML PNCK PNKP PNO1 PODN PODNL1 POLR1A POLR1C POLR2A POLR2C POLR3A POMC POU2F3 PPAN PPCDC PPCS PPEF1 PPEF2 PPM1E PPP1CA PPP1CB PPP1CC PPP1R7 PPP1R8
PPP2CA PPP2CB PPP2R1A PPP2R1B PPP3CA PPP3CB PPP3CC PPP3R1 PPP4C PPP4R1 PPP5C PPP5D1P PPP6C PRELP PRKAA1 PRKAA2 PRKACA PRKACB PRKACG PRKAG1 PRKAG2 PRKAG3 PRKAR1A PRKAR1B PRKAR2A
PRKAR2B PRKDC PRKX PRP4K PRPF38A PRPF38B PRPF8 PSKH1 PSKH2 PSMA3 PSMA6 PSMC5 PSMD11 PTEN PTGES3 PTGES3L PTPDC1 PTPN1 PUM3 PURA PWP2 PYDC1 QKI RAB11FIP5 RAD21
RAD54B RAD54L RAD54L2 RAE1 RAF1 RBM19 RELA RERE RFPL1 RFPL3 RFPL4A RFPL4AL1 RFPL4B RING1 RIOK1 RIOK2 RIOK3 RIPK4 RNASEL RNF112 RNF113A RNF113B RNF114 RNF135 RNF149
RNF152 RNF182 RNF183 RNF186 RNF187 RNF2 RNF208 RNF220 RNF223 RNF39 RPAP3 RPL22 RPL22L1 RPLP0 RPLP1 RPN1 RPS16 RPS6KA1 RPS6KA2 RPS6KA3 RPS6KA4 RPS6KA5 RPS6KA6 RPS6KB1 RPS6KC1
RPS6KL1 RPS9 RRN3 RRP12 RRP36 RRP7A RRP9 RSL1D1 RTF1 RTN4R RTN4RL1 RTN4RL2 RXFP1 RXFP2 RYBP SAC3D1 SALL1 SALL2 SALL3 SALL4 SARAF SCRIB SCYL1 SCYL2 SCYL3
SEC31A SEC31B SEC63 SETD2 SETD5 SFRP4 SGK2 SGPP1 SGPP2 SGTA SGTB SH3RF1 SH3RF2 SH3RF3 SHANK1 SHANK2 SHOC2 SHPRH SIN3A SIN3B SIRT1 SIRT4 SIRT5 SLC2A13 SLC39A7
SLF1 SMARCA1 SMARCA2 SMARCA4 SMARCA5 SMARCAL1 SMC5 SMG1 SMNDC1 SMO SNAP25 SNAPC3 SNRNP70 SNRPA1 SNRPD3 SNX15 SP100 SP110 SP140 SP140L SPAG1 SPRYD4 SPSB1 SPSB4 SPTAN1
SRBD1 SRC SRCAP SRL SRPK1 SRPK2 SRPK3 SRRM1 SRRM2 SRSF4 SRSF5 SRSF6 SSRP1 STAC3 STIP1 STK17B STK24 STK25 STK26 STK33 STK39 STK40 STN1 STRADA STRADB
SUDS3 SUGT1 SUPT16H SUPT5H SUPT6H SURF6 TAF13 TAX1BP3 TBC1D20 TBL3 TBP TBPL1 TBPL2 TCF7 TCF7L1 TCF7L2 TDRD1 TDRD12 TDRD9 TEN1-CDK3 TFAP4 TGFBR2 THAP1 TIMELESS TLR2
TM7SF2 TMEM65 TMTC1 TMTC2 TMTC3 TMTC4 TOMM34 TOP2A TOP2B TP53 TP53RK TPBG TPBGL TPST1 TPST2 TRAP1 TRIB1 TRIB3 TRIL TRIM10 TRIM11 TRIM13 TRIM15 TRIM17 TRIM2
TRIM21 TRIM22 TRIM24 TRIM25 TRIM26 TRIM27 TRIM28 TRIM3 TRIM31 TRIM32 TRIM33 TRIM34 TRIM35 TRIM36 TRIM37 TRIM38 TRIM39 TRIM4 TRIM40 TRIM41 TRIM42 TRIM43 TRIM45 TRIM46 TRIM47
TRIM48 TRIM49 TRIM49B TRIM49C TRIM49D1 TRIM49D2 TRIM5 TRIM50 TRIM51 TRIM52 TRIM54 TRIM55 TRIM56 TRIM58 TRIM59 TRIM6 TRIM60 TRIM61 TRIM62 TRIM63 TRIM64 TRIM64B TRIM64C TRIM65 TRIM66
TRIM68 TRIM69 TRIM7 TRIM71 TRIM72 TRIM73 TRIM74 TRIM77 TRIM8 TRIML1 TRIML2 TSKU TSR1 TSSK1B TSSK2 TSSK3 TSSK4 TSSK6 TTBK1 TTBK2 TTC12 TTC16 TTC19 TTC24 TTC28
TTC31 TTC32 TTC33 TTC4 TTC8 TTK TUBB TXNL1 UBE2E1 UBE2E2 UBE2E3 UBE2G1 UBE2I UBE2R2 UBE2V2 UBN2 UBXN7 UGT8 USB1 USP13 USP5 UTP11 UTP14A UTP14C UTP15
UTP18 UTP4 UTP6 VASN VRK1 VRK2 VRK3 WAS WASL WDR3 WDR36 WDR43 WDR46 WDR75 WNT11 WNT16 WRNIP1 XRCC1 XRCC2 XRCC4 XRCC5 XRCC6 XRRA1 YTHDC2 ZBTB11
ZC3H15 ZCCHC17 ZDHHC14 ZFP91 ZRANB3 ZSCAN1

Kinase: CSNK2A3 (casein kinase 2 alpha 3)
